TYW1 (Saccharomyces cerevisiae): relations recorded in curated interaction databases

TYW1 interacts with BMS1 (IntAct) [PMID 16429126]; CCT8 (IntAct) [PMID 16429126]; FAS1 (IntAct) [PMID 16429126]; HAS1 (IntAct) [PMID 16429126]; IMP4 (BioGRID) [PMID 21724601]; MRPL10 (IntAct) [PMID 16429126]; MRPL15 (IntAct) [PMID 16429126]; MRPL16 (IntAct) [PMID 16429126]; MRPL20 (IntAct) [PMID 16429126]; MRPL22 (IntAct) [PMID 16429126]; MRPL23 (IntAct) [PMID 16429126]; MRPL28 (IntAct) [PMID 16429126]; MRPL35 (IntAct) [PMID 16429126]; MRPL39 (IntAct) [PMID 16429126]; MRPL51 (IntAct) [PMID 16429126]; NIP7 (IntAct) [PMID 16429126]; NOP2 (IntAct) [PMID 16429126]; PWP1 (IntAct/BioGRID) [PMID 11805826, 16429126]; RNR2 (IntAct) [PMID 16429126]; RNR4 (IntAct) [PMID 16429126]; RPF1 (IntAct) [PMID 16429126]; RPL23A (IntAct) [PMID 16429126]; RPL27A (IntAct) [PMID 16429126]; RPL3 (IntAct) [PMID 16429126]; RRP12 (IntAct) [PMID 16429126].
TYW1 interacts with SHQ1 (IntAct) [PMID 16429126]; SMC3 (IntAct) [PMID 16429126]; SSA1 (IntAct) [PMID 19536198]; SSA2 (IntAct) [PMID 16429126, 19536198]; TAF6 (IntAct/BioGRID) [PMID 21734642]; TPS2 (IntAct) [PMID 16429126]; URB1 (IntAct) [PMID 16429126]; URB2 (IntAct) [PMID 16429126]; XRN1 (IntAct) [PMID 16429126].